# gga-miR-429-3p

Organism: Gallus gallus
Source: miRDB v6.0
Method: targets predicted by MirTarget, scored from 50 to 100; a score above 80 is most likely real

Predicted targets, score 80 to 90 (179):
A1CF, ABCG5, ACER3, ANKRD1, ARHGEF10, ARHGEF7, ASB4, ASF1A, B3GNT5, BACH1, BMT2, BNC2, BORCS8, BRWD3, C17orf75, C6orf120, C6orf62, CCSER1, CDC16, CDH10, CDK17, CEP85L, CERT1, CFL2, CHD9,
CLASP2, CNOT6, CREB1, CYBRD1, CYTH3, DACH1, DCTD, DIEXF, DNAJC12, DPY19L1, DPYD, DUSP1, EHD4, EIF4E2, ERRFI1, EVI5, FAM129A, FANCC, FBXL7, FLI1, FNIP2, FOXF1, FRMD4B, FRS2, GAPVD1,
GATSL2, GFOD1, GLI3, GPATCH2L, GPRIN2, GUCD1, GUCY1A3, HNF1B, HOXA5, HS3ST1, ITGA4, JAKMIP2, JCAD, KCNH8, KCNT2, KDM7A, KIF13A, KIF2C, KLF4, KRT80, LGR4, LMBRD2, LRRTM3, LRSAM1, LRWD1,
LYPD6B, MBD5, METTL21EP, MEX3D, MIB1, MPRIP, MTF2, MTMR8, MXD4, MYO9A, NCOA2, NIT2, NMRK1, NOTCH2, NPY6R, NRBP1, PCBD1, PCDH9, PDGFRA, PDHX, PDIK1L, PDS5B, PHACTR2, PHF21A, PI4K2B,
PLPPR1, PLXNA4, PNPLA2, PPM1B, PPP1R3A, PPP2R5C, PPP2R5E, PPP4R1, PPT1, PRKAB2, PRKCB, PRKG1, PRTG, PTBP1, PTHLH, RAB11FIP5, RAB21, RASA2, RASGEF1C, RBFOX3, RBM10, RD3, REEP1, RFX7, RHOT1,
RIMKLB, RNASEH2B, RNF145, RNF170, ROBO2, RPS6KB1, RWDD3, S1PR3, SCAF8, SEL1L, SESN3, SGCE, SH2D4A, SH3PXD2A, SIK1, SIRT6, SLC19A3, SLC6A15, SMAD5, SMAD9, SOCS6, SPTSSA, SRSF10, STX11, SUPT20H,
TAFA5, TAOK1, TARDBP, TBC1D12, TBL1XR1, TBLX1, TCP11L1, TGDS, TMEM167A, TMEM168, TMEM200A, TMX4, TNFSF10, TP73, TSC22D2, UBAC1, UBE2W, UGP2, ULK2, VPS13A, WDR82, WIPF1, WWC3, YPEL2, YWHAG,
ZADH2, ZFPM2, ZMYND19, ZNF652

Predicted targets, score 90 to 100 (129):
EDEM3, PTPN21, CAMSAP2, GIT2, PHACTR3, FBXW7, PLA2G15, TLN2, FGD4, HNRNPD, PREX1, IGF2R, RAB11FIP2, PPFIA1, PTPN14, TTL, AGPAT5, TMEM135, ASXL3, ASAP1, CNEP1R1, CDYL, SASS6, IQSEC1, SLITRK1,
LRP1B, SULF1, FIGN, SEC24A, SENP6, CIITA, FGL2, HOOK3, DLC1, TMEM41B, DNAJB4, PKD1, CHN2, MOSPD2, MAP2, PAPD5, LOC423499, RGL1, ASTN1, ALG12, CELF1, BNC1, SPAG9, GOSR2, MSN,
CRKL, SLC30A4, GPC5, ALDH6A1, VEZF1, SLC6A1, RUMY1, USP25, LHFPL6, NPC1, DNAJC3, PTPN12, RAP1B, TOB1, VASH2, NOTCH1, TCEB1, PAWR, MARCKS, LIPA, LOC423229, RIC1, KERA, CCNJ, NR5A2,
PPP4R2, YOD1, LOC420486, JAZF1, STS, CCDC39, PLCL1, SCN5A, HMBOX1, UBE2V2, SLC4A7, ADAMTS3, RND3, PAPPA, WASF3, ZEB1, KBTBD3, RDH10, NOVA1, MYCT1, SLIT2, JUN, VAT1L, MED1, DENND5A,
HIPK3, FAF1, QKI, SESN1, PCMTD1, BCLAF3, SOX5, IMPG2, HEG1, MKLN1, MAP4K4, MMD, ELL2, PTPN13, DPY19L3, RECK, CAB39, DEPDC1B, RAPGEF2, NXNL2, IL17REL, ARIH1, MYT1, ADAMTS6, PHF21B,
MAP3K1, RTF1, PPM1E, ERG

Transcript models since retired from RefSeq, score 80 or more (203):
XM_003641125 XM_003641349 XM_004935336 XM_004935577 XM_004936599 XM_004938249 XM_004938428 XM_004939304 XM_004939667 XM_004942264 XM_004942428 XM_004942430 XM_004943028 XM_004944560 XM_004947076 XM_004949169 XM_004949170 XM_015273686 XM_015273697 XM_015274066 XM_015274067 XM_015274086 XM_015274464 XM_015274672 XM_015274715
XM_015275130 XM_015275133 XM_015275134 XM_015275135 XM_015275136 XM_015275137 XM_015275138 XM_015275139 XM_015275621 XM_015275702 XM_015275777 XM_015275811 XM_015275812 XM_015275814 XM_015275926 XM_015275956 XM_015275975 XM_015276006 XM_015276233 XM_015276235 XM_015276240 XM_015276499 XM_015276500 XM_015276501 XM_015276502
XM_015276503 XM_015277634 XM_015277635 XM_015277636 XM_015277800 XM_015277805 XM_015278708 XM_015278958 XM_015279324 XM_015279325 XM_015280129 XM_015280132 XM_015280140 XM_015280426 XM_015280430 XM_015280432 XM_015280494 XM_015281305 XM_015281790 XM_015281931 XM_015281933 XM_015282785 XM_015283134 XM_015283135 XM_015283456
XM_015283699 XM_015283865 XM_015284485 XM_015284554 XM_015284587 XM_015284690 XM_015284755 XM_015284947 XM_015284982 XM_015285120 XM_015285126 XM_015285321 XM_015285322 XM_015285323 XM_015285324 XM_015285325 XM_015285326 XM_015285327 XM_015285328 XM_015285377 XM_015285550 XM_015285551 XM_015285631 XM_015285640 XM_015286061
XM_015286062 XM_015286317 XM_015286879 XM_015286928 XM_015287475 XM_015287568 XM_015287892 XM_015288188 XM_015288379 XM_015288380 XM_015288381 XM_015288382 XM_015288384 XM_015288399 XM_015289318 XM_015289319 XM_015289322 XM_015289323 XM_015289325 XM_015289327 XM_015289328 XM_015289329 XM_015289330 XM_015289331 XM_015289332
XM_015289333 XM_015289334 XM_015289339 XM_015289340 XM_015289342 XM_015289456 XM_015289655 XM_015289876 XM_015289883 XM_015289884 XM_015290204 XM_015290218 XM_015290225 XM_015290307 XM_015290310 XM_015290311 XM_015290313 XM_015290315 XM_015290354 XM_015290375 XM_015291112 XM_015291415 XM_015291416 XM_015292135 XM_015292139
XM_015292379 XM_015292386 XM_015292470 XM_015292784 XM_015293455 XM_015293464 XM_015293465 XM_015293507 XM_015294047 XM_015294096 XM_015294396 XM_015294406 XM_015294444 XM_015295540 XM_015295541 XM_015295542 XM_015295543 XM_015295544 XM_015295547 XM_015295548 XM_015295584 XM_015295585 XM_015295586 XM_015295587 XM_015295588
XM_015295590 XM_015295591 XM_015295593 XM_015295784 XM_015295785 XM_015295787 XM_015296374 XM_015296375 XM_015297001 XM_015298528 XM_015298532 XM_015298535 XM_015298548 XM_015298556 XM_015298560 XM_015298564 XM_015298573 XM_015298594 XM_015298603 XM_015298609 XM_015298613 XM_015298618 XM_015298628 XM_015300252 XM_015300256
XM_414141 XM_422156 XM_424827
